CHEMBL507936
Homo sapiens, DSigDB

Evidence: kinase inhibitor profiling, Roche panel

Targets (1):
- CSF1R (colony stimulating factor 1 receptor): Ki 6.30957 nM
